factor XIII deficiency
Danio rerio, Alliance of Genome Resources disease annotations

A blood coagulation disease that is characterized by easy bleeding, has symptom prolonged umbilical cord bleeding, epistaxis, bleeding of the gums, menorrhagia, recurrent miscarriages, abnormal scar formation and wound healing, and hemarthrosis, and has material basis in autosomal recessive inheritance of mutation of the F13A1 or F13B gene, which encodes Factor XIII, formally known as fibrin stabilizing factor.

Identifier: DOID:2211
Synonyms: F13B-RELATED CONDITION; Factor XIII Deficiencies; factor XIII deficiency disease; hereditary factor XIII deficiency disease; Laki-Lorand factor deficiency
Parent terms: is a autosomal recessive disease; is a hemorrhagic disease; is a Inherited Blood Coagulation Disease; is a Coagulation Protein Disorders
Evidence codes: IEA electronic annotation

Associated genes (6):
- f13b (coagulation factor XIII B chain): implicated via orthology, IEA based on F13B (Hsa)
- cfhl4 (complement factor H like 4): implicated via orthology, IEA based on F13B (Hsa)
- lman1 (lectin, mannose binding 1): implicated via orthology, IEA based on LMAN1 (Hsa)
- f13a1b (coagulation factor XIII A chain b): implicated via orthology, IEA based on F13A1 (Hsa), F13a1 (Mmu)
- f13a1a.1 (coagulation factor XIII A chain a, tandem duplicate 1): implicated via orthology, IEA based on F13A1 (Hsa), F13a1 (Mmu)
- cfhl5 (complement factor H like 5): implicated via orthology, IEA based on F13B (Hsa)
